# cellular response to nitric oxide (GO:0071732)

Organism: Rattus norvegicus
Source: miEAA, GO Annotations indirect mature

microRNAs (3):
rno-miR-19b-3p, rno-miR-350, rno-miR-98-5p
